Relations of Homo sapiens FCGR2B in curated interaction databases, through Pathway Commons

FCGR2B interacts with APCS (HPRD) [PMID 11359830]; BLK (HPRD) [PMID 8756631]; CLEC7A (DIP) [PMID 24072822]; CRK (IntAct) [PMID 17474147]; CRP (HPRD) [PMID 12471137]; CRYM (BioGRID) [PMID 33961781]; ERG28 (IntAct/HPRD) [PMID 16169070]; FCGR2A (IntAct/BioGRID) [PMID 26186194, 28514442, 33961781]; FYN (IntAct) [PMID 17474147]; GAB1 (BioGRID) [PMID 11453982]; GRB2 (IntAct/BioGRID) [PMID 11453982, 17474147]; GSK3A (IntAct/BioGRID) [PMID 26186194, 28514442, 33961781]; IGHG1 (IntAct) [PMID 11567028]; INPP5D (IntAct/BioGRID/HPRD) [PMID 9148918, 9232445, 10382761, 11453982, 24642916]; INPPL1 (HPRD) [PMID 10789675]; INSR (BioGRID) [PMID 33961781]; KLK6 (IntAct) [PMID 32814053]; LGALS3 (IntAct/DIP) [PMID 24072822]; LY6E (HPRD) [PMID 11576217]; LYN (IntAct/BioGRID/HPRD) [PMID 8756631, 9232445, 10382761]; MAPK1 (BioGRID/HPRD) [PMID 9232445, 15081531]; MAPK3 (HPRD) [PMID 15081531]; MARS2 (IntAct/BioGRID) [PMID 26186194, 28514442, 33961781]; NCK1 (IntAct) [PMID 17474147]; PLCG1 (IntAct) [PMID 17474147].
FCGR2B interacts with PRKCA (BioGRID) [PMID 9232445]; PTPN11 (IntAct/BioGRID) [PMID 9232445, 10382761, 11453982]; PTPN6 (IntAct/BioGRID/HPRD) [PMID 7716523, 8577729, 9148918, 9603468]; SHC1 (IntAct/BioGRID) [PMID 8940017, 10382761]; SRC (IntAct) [PMID 17474147]; TOM1 (BioGRID) [PMID 30185465].